Organism: Drosophila melanogaster
Source: Gene Ontology annotations
Aspect: molecular function
Evidence codes: IBA biological aspect of ancestor; IPI physical interaction; NAS non-traceable author statement

Genes annotated directly (6):
- Mlc1: enables, NAS PMID:3106119
- Cam (Calmodulin): enables, IPI with didum PMID:15980429
- CG33098 (uncharacterized protein): enables, IBA
- Mlc-c: enables, IPI with didum PMID:15980429; IPI with ck PMID:16917818; IPI with jar PMID:16917818; IPI with zip PMID:16917818
- sqh (spaghetti squash): enables, IPI with zip PMID:16917818; IBA
- Mlc2: enables, IBA

Further genes annotated to more specific terms (3):
mib2, CLIP-190, Acam

GO term: myosin heavy chain binding
Binding to a heavy chain of a myosin complex.
Identifier: GO:0032036
Parent terms: is a myosin binding
Child terms with annotated genes: myosin head/neck binding (2); myosin II heavy chain binding (1); myosin VI heavy chain binding (3)
